periciliary membrane compartment (GO:1990075)
Homo sapiens, miEAA, GO Annotations indirect mature

microRNAs (13):
hsa-miR-10a-5p, hsa-miR-92b-3p, hsa-miR-181d-5p, hsa-miR-124-3p, hsa-miR-181a-5p, hsa-miR-32-5p, hsa-miR-296-3p, hsa-miR-181b-5p, hsa-miR-181c-5p, hsa-miR-335-5p, hsa-miR-155-5p, hsa-miR-21-5p, hsa-miR-92a-3p
